leukocyte cell-cell adhesion
Homo sapiens, Harmonizome dataset GO Biological Process Annotations 2025

The attachment of a leukocyte to another cell via adhesion molecules. (Gene Ontology, GO_0007159)

Link: http://amigo.geneontology.org/amigo/term/GO:0007159
Set type: biological process
Association: gene-biological process associations from curated gene annotations
Measurement: association by literature curation

Genes (32):
APOA4, GFUS, ITGA4, SELL, CLEC4M, FERMT3, SELENOP, MSN, F11R, TNIP1, PECAM1, CALCA, ITGAL, SEMA4D, EZR, JAM2, ITGB1, CD177, SYK, CERCAM, SELE, OLR1, ITGB2, CD40LG, CCL5,
VCAM1, ROCK1, CD209, ICAM1, LRG1, NT5E, UMOD
